Organism: Mus musculus
Source: miEAA, miRWalk GO mature

microRNAs (7):
mmu-miR-758-3p mmu-miR-26a-5p mmu-miR-124-3p mmu-miR-24-3p mmu-miR-136-5p mmu-miR-15a-5p mmu-miR-181a-5p

microRNA set: GO0035412 regulation of catenin import into nucleus
